PMC3623761-pgen.1003433.s006.xlsx-a UP NeuN peaks-NearestTSS
Homo sapiens, Enrichr library Rummagene signatures

Study: PMC3623761
Set type: gene sets mined from supplementary tables of open-access papers
Resource: https://rummagene.com/

Labelled up (379):
RBFOX1, AIFM3, FOXP4, COA6, SCN1B, LYNX1, DGKZ, TNFRSF1A, SSH3, KCNS1, PLEKHA6, ARHGAP32, PPP6R2, SYNPO2, OR10G9, AGMAT, SHANK3, RASGRP3, PPL, HIF1AN, TRIM66, SYNJ2, BTBD3, ARC, SIX4,
HEG1, SNCG, NEXN, RSKR, SEMA5B, IL6R, NKAIN1, HAPLN4, TOPBP1, TMEM132C, SDR16C5, MYH14, COX7A1, MYBPC3, LRRK1, TSHZ2, ULBP2, PTPRM, AGPAT2, PLSCR1, SDCBP2, GLIS1, OR10G7, SHANK1, CLU,
GSTM4, METTL24, ANKRD33B, CDC14C, BCAT2, TSPAN4, KLHDC4, CSRNP1, MYOM2, KLRK1, ADM, RASSF5, CTSZ, ASPDH, SPATA31C2, UNC5A, IFNLR1, SLC47A1, TACC1, RXRA, ERICH1, FREM3, CYSTM1, SHANK2, TBC1D22A,
FAM13A, CAPN2, SLC43A1, AMPD3, KCNJ9, KCNIP3, TESC, NPTX1, STAC2, ULBP1, HSPB8, WASF2, RTN2, VXN, SLC47A2, RGS14, DMKN, FUT1, CSF1, FOXQ1, TUBA8, GSTO2, PRMT7, SERTAD1, NIPAL2,
BAIAP3, ADAMTSL2, TTC39B, MAMDC2, ALOX5AP, PRSS3P2, F7, VGLL4, APOL1, ITPKA, PLEKHG5, ACOT7, JAKMIP3, SPATA31C1, EXOC2, VIPR1, TIAM2, SPRED2, CD7, FREY1, KCNT1, BSPRY, ANK3, IRX4, ANKRD24,
SYT12, SNRNP27, PCSK1, NCOR2, HAP1, YJEFN3, PRSS1, PRDM2, WDR45B, CALN1, SNAPC2, SPATA31A1, ARHGEF2, NTM, USP2, GALNT9, RAB37, SPATA31A6, E2F6, PDZRN3, BSG, PAMR1, ANXA11, HSPA1A, BRSK2,
ANKRD34C, TMEM233, SBK1, IRF9, FXYD1, SMIM19, HHATL, RARA, MAGI1, DLGAP3, CD274, ARHGAP9, MYL12B, NFE2L1, PCDHGC5, SERPINF1, CTBP2, HERC6, KCNH1, NR4A1, DAB2IP, PRKAG2, CALHM2, B3GNT8, MUC17,
DLC1, CRACDL, HTR2A, PRAG1, BANK1, CHST1, CAMK2A, ESYT3, MAST3, SPATA31A7, CDC14B, MYBBP1A, SPEG, OPRD1, MYL12A, EXTL1, ADRA1B, TTC12, OAS3, RGS4, RIMBP2, P2RX7, CX3CL1, ST8SIA5, SERTM1,
IFIT1, HLCS, KCNK1, MGST2, MACF1, RNASEL, IFI30, VWA7, NFIC, MLXIPL, CFAP74, ADRB3, TMEM242, ADHFE1, SLC6A7, HRK, HSPH1, TEF, NPTX2, MOGAT1, CPNE9, FAM178B, COL6A1, IL34, KIAA0930,
ELAVL2, PYCR1, HTR1F, KALRN, SPATA31A5, BCAN, PDGFRB, ONECUT2, PRSS2, SLC46A2, RFTN1, KCNN4, HGFAC, BNIP3, RAP1GAP2, TRPV2, UAP1L1, PNPLA5, WSCD2, NOL4L, SCHIP1, MOBP, POPDC3, RASD1, SH3PXD2A,
SYNPO, TRIM14, GALNT2, FAM78A, PRSS3, OR10G4, CYS1, LYNX1-SLURP2, MX2, RASA3, SCX, KLRC4-KLRK1, IFIH1, HRH1, TAMALIN, NEDD4L, ZMAT4, GADD45B, RAMP1, FBXL16, BTC, MCAM, TESPA1, GRAMD1B, OLFM1,
IMPA2, NKX3-1, LYST, TNS1, BANP, CCDC69, PARP14, UBXN10, STAT4, DRP2, CEBPD, CHRNA1, RFLNA, CFAP73, ULBP3, MTR, TTLL7, RANBP2, ARNT2, OR10G8, SH3BP1, CEP170B, MX1, FFAR4, CA7,
SPATA31E1, EPOP, ADGRG1, LAMA4, COL24A1, SEPTIN9, KNDC1, DCLK1, MVB12A, ARRDC2, RGN, UCKL1, ADGRB1, SPATA2L, PTMA, SBNO2, IGSF9B, ABTB1, HTR4, CABP1, TANC2, PRICKLE2, LGI3, CA4, PRRX1,
SEC14L5, SPX, CCK, CDK18, DLGAP1, SLC25A25, ISG15, PPP4R4, IFIT1B, CPEB1, ST6GALNAC4, PARM1, PRSS35, GNG7, RPH3AL, ANKRD9, H6PD, PLCH2, KIAA1549L, CAPS2, FADS6, LYPD5, IL15RA, CXXC5, KRTAP19-1,
ZNF831, ZNF420, EHD2, SCN7A, CIT, ERICH3, ALDOC, EFHD2, NAGPA, RAB26, KCNT2, ADRB1, ARID5B, CACNB4, CEBPB, APOL2, EPB41, MAB21L2, SLC29A1, NLRX1, OCA2, L1CAM, PCDH1, SPATA31A3, GABRD,
CEMIP, AXIN1, MCHR1, ACTA2
